# TG(18:2(9Z,12Z)/18:3(9Z,12Z,15Z)/22:5(7Z,10Z,13Z,16Z,19Z))

Organism: Homo sapiens
Source: Harmonizome dataset HMDB Metabolites of Enzymes
Set type: metabolite
Association: protein-metabolite associations by manual literature curation
Measurement: association by literature curation

Genes (34):
- PNLIPRP2 (pancreatic lipase related protein 2 (gene/pseudogene))
- LIPA (lipase A, lysosomal acid type)
- PLB1 (phospholipase B1)
- CPT1B (carnitine palmitoyltransferase 1B)
- LIPE (lipase E, hormone sensitive type)
- MOGAT3 (monoacylglycerol O-acyltransferase 3)
- PNPLA3 (patatin like domain 3, 1-acylglycerol-3-phosphate O-acyltransferase)
- MOGAT1 (monoacylglycerol O-acyltransferase 1)
- DGAT2 (diacylglycerol O-acyltransferase 2)
- PNLIP (pancreatic lipase)
- CD36 (CD36 molecule (CD36 blood group))
- CEL (carboxyl ester lipase)
- APOA4 (apolipoprotein A4)
- LPL (lipoprotein lipase)
- CES1 (carboxylesterase 1)
- LIPC (lipase C, hepatic type)
- CETP (cholesteryl ester transfer protein)
- APOB (apolipoprotein B)
- APOA5 (apolipoprotein A5)
- MGLL (monoglyceride lipase)
- APOA1 (apolipoprotein A1)
- MTTP (microsomal triglyceride transfer protein)
- MOGAT2 (monoacylglycerol O-acyltransferase 2)
- APOE (apolipoprotein E)
- LIPG (lipase G, endothelial type)
- P4HB (prolyl 4-hydroxylase subunit beta)
- PNLIPRP1 (pancreatic lipase related protein 1)
- APOC3 (apolipoprotein C3)
- CPT2 (carnitine palmitoyltransferase 2)
- LIPF (lipase F, gastric type)
- DGAT1 (diacylglycerol O-acyltransferase 1)
- PNPLA4 (patatin like domain 4, phospholipase and triacylglycerol lipase)
- SLC27A1 (solute carrier family 27 member 1)
- CPT1A (carnitine palmitoyltransferase 1A)

Link: http://www.hmdb.ca/metabolites/HMDB52753
